Organism: Homo sapiens
Source: Enrichr library Rummagene kinases
Set type: gene sets mined from supplementary tables of open-access papers
Resource: https://rummagene.com/

Genes (45):
- ANPEP (alanyl aminopeptidase, membrane)
- ARHGAP42 (Rho GTPase activating protein 42)
- ARHGEF40 (Rho guanine nucleotide exchange factor 40)
- BTNL9 (butyrophilin like 9)
- BUB1 (BUB1 mitotic checkpoint serine/threonine kinase)
- CDS1 (CDP-diacylglycerol synthase 1)
- CHAF1A (chromatin assembly factor 1 subunit A)
- CHMP4C (charged multivesicular body protein 4C)
- CXXC5 (CXXC finger protein 5)
- E2F7 (E2F transcription factor 7)
- ELOVL6 (ELOVL fatty acid elongase 6)
- EMB (embigin)
- EOMES (eomesodermin)
- FABP5 (fatty acid binding protein 5)
- FABP5P3 (fatty acid binding protein 5 pseudogene 3)
- GBX2 (gastrulation brain homeobox 2)
- GPRC5C (G protein-coupled receptor class C group 5 member C)
- GPRIN1 (G protein regulated inducer of neurite outgrowth 1)
- IL1RAPL1 (interleukin 1 receptor accessory protein like 1)
- ITGA2 (integrin subunit alpha 2)
- LRATD2 (LRAT domain containing 2)
- MAPRE2 (microtubule associated protein RP/EB family member 2)
- NUAK2 (NUAK family kinase 2)
- POLH (DNA polymerase eta)
- PPP1R14A (protein phosphatase 1 regulatory inhibitor subunit 14A)
- PRELID1 (PRELI domain containing 1)
- PTTG1 (PTTG1 regulator of sister chromatid separation, securin)
- PTTG2 (pituitary tumor-transforming 2)
- PTTG3P (pituitary tumor-transforming 3, pseudogene)
- RBPMS2 (RNA binding protein, mRNA processing factor 2)
- RFC4 (replication factor C subunit 4)
- RIOX1 (ribosomal oxygenase 1)
- ROBO1 (roundabout guidance receptor 1)
- SALL2 (spalt like transcription factor 2)
- SEMA6B (semaphorin 6B)
- SHCBP1 (SHC binding and spindle associated 1)
- SHOX2 (SHOX homeobox 2)
- SKA3 (spindle and kinetochore associated complex subunit 3)
- SLC43A2 (solute carrier family 43 member 2)
- SLC50A1 (solute carrier family 50 member 1)
- TMEM184A (transmembrane protein 184A)
- TMEM51 (transmembrane protein 51)
- WNK2 (WNK lysine deficient protein kinase 2)
- YIF1B (Yip1 interacting factor homolog B, membrane trafficking protein)
- ZNF692 (zinc finger protein 692)

Gene set: PMC10251551-12885 2023 11010 MOESM4 ESM.pdf-46-ENSG00000163491 NEK10
Study: PMC10251551
